cohesin complex
Gallus gallus, Gene Ontology annotations

A protein complex that is required for sister chromatid cohesion in eukaryotes. The cohesin complex forms a molecular ring complex, and is composed of structural maintenance of chromosomes (SMC) and kleisin proteins. For example, in yeast, the complex is composed of the SMC proteins Smc1p and Smc3p, and the kleisin protein Scc1p. In vertebrates, the complex is composed of the SMC1 (SMC1A or SMC1B) and SMC3 heterodimer attached via their hinge domains to a kleisin (RAD21, REC8 or RAD21L) which links them, and one STAG protein (STAG1, STAG2 or STAG3).

Identifier: GO:0008278
Synonyms: SMC/kleisin ring complex
Parent terms: is a protein-containing complex; part of chromosome
Child terms with annotated genes: mitotic cohesin complex (6); meiotic cohesin complex (4)
Aspect: cellular component
Evidence codes: IBA biological aspect of ancestor; IEA electronic annotation

Genes annotated directly (2):
- STAG2 (stromal antigen 2): part of, IBA; IEA
- STAG3 (stromal antigen 3): part of, IBA; IEA

Genes annotated directly: part of, IEA (6):
- STAG1 (stromal antigen 1)
- RAD21L1 (RAD21 cohesin complex component like 1)
- SMC3 (structural maintenance of chromosomes 3)
- REC8 (REC8 meiotic recombination protein)
- RAD21 (RAD21 cohesin complex component)
- SMC1B (structural maintenance of chromosomes 1B)

Further genes annotated to more specific terms (3):
- SGO2 (shugoshin 2)
- LOC424111 (uncharacterized LOC424111)
- SGO1 (shugoshin 1)
